Gene list: SNU-620
Species: Homo sapiens
Database: Harmonizome dataset Klijn et al., Nat. Biotechnol., 2015 Cell Line Gene Expression Profiles
Description: Human gastric cancer cell line. (BRENDA Tissue and Enzyme Source Ontology, BTO_0005171)
Set type: cell line
Association: gene-cell line associations by differential expression of gene across cell lines
Measurement: gene expression by RNA-seq

High expression (942):
TOMM6, BYSL, FRS3, LOC100131373, TAF8, TRERF1, MRPS10, FUT2, C6orf132, USP49, LAPTM4A, MED20, PRICKLE4, GUCA1B, DENND4C, TRIM24, ZNF525, TMEM74B, ZFP36, TMC5, SDC1, CCND3, FOS, HDHD3, CYP3A5,
MTMR11, SLC11A2, ST7-AS1, ZKSCAN1, DHDH, ZNF808, EXPH5, FBXO34, CCDC9, ZNF160, SLC25A25, APOBEC2, CA13, WDR35, PTPRH, CEMIP2, KHNYN, PRR15L, LPIN3, IER2, REPS2, EGLN3, CAPZA2, UNC5CL, ST7-OT4,
EGR1, JUNB, ZDHHC1, TRAK1, RNF43, ARHGAP12, DPP7, C9orf152, QNG1, ADD3-AS1, ZNF845, RALGAPA2, LINC03040, LOC286190, ADD3, SPIRE2, BCL2L2, ADAMTS13, ZNF703, LYSMD4, CA9, SPATA6L, APTR, AK7, KALRN,
SMC5, OSBPL7, NEK6, SERPINB6, TRNP1, TNFRSF11A, RBCK1, SLC25A25-AS1, AGPAT2, TFEB, KDELR1, THRA, ALAD, CAPN5, ZNF367, ZNF816-ZNF321P, ZNF395, ANKRD36C, HSD11B2, LACTB2, ZNF600, SLC6A8, RNASE4, ADCY4, ALDOC,
CCDC183, PBLD, ZNF137P, TRPM4, VRK3, ACER2, ZNF587, NOXA1, LINC01011, ACSL5, RAD54B, SH3GLB2, TMC4, ELF3, DNAJC12, GOLM1, MET, MYH14, LMTK3, JUN, NR1D1, TM9SF3, ZNF836, ZNF701, ANG,
DUSP18, RALGPS1, C9orf72, CDC14B, KCNQ1, ZNF816, LOC100288152, RAVER2, ZNF526, GRID2IP, NDRG1, EFNA2, ZNF766, GALNT12, TBC1D8B, FMO5, WDR31, DBP, MAMDC4, LPCAT4, SDR39U1, ERO1A, BCAT2, ACSS2, IQGAP3,
SLC16A13, AMN, AUH, KIF16B, CLDN4, EIF4A2, ZNF321P, CYP2S1, CORO2A, ZNF28, PDE4C, ZNF888, ANKRD9, VILL, RAB11FIP1, LENG9, HSDL2, LENG8, MIR210HG, SCML1, LLGL2, SLC44A4, LIG1, TBC1D10A, RETSAT,
ZNF468, SERPINB1, FAM13A, ETFB, TMEM53, CABIN1, TTC39B, NR4A1, PPP1R36, ZNF264, ANKMY2, TMEM141, PPP1R16A, GMDS, CDS1, PNMA2, CES2, ETHE1, LOC100129034, TBC1D3, ZNF320, AK3, DLG3, LOC692247, LMNTD2,
PNKD, ZNF524, ABCA2, FYRD1, DNM2, SACK1E, INTS10, ELMO3, MZF1, BCL2L15, TJP2, ZDHHC12, RAB40B, FAM13A-AS1, MYO15B, PDXDC2P, LNX1, GATM, KMT5C, HOOK2, GAL3ST4, CRIP1, CEACAM1, MCU, DMTN,
ACOT11, FAM177A1, TMEM94, ACAD10, RALGDS, AP1G2, GAK, USP54, C1GALT1, ACBD5, PLS1, SP1, ARHGAP44, NRARP, CCDC183-AS1, RAB11FIP4, PPP1R3B, FOSB, PPDPF, FRK, KIFC2, BCL3, NORAD, SLC31A1, ZNF841,
MLXIPL, HMGCL, ARSD, FANCC, VEGFA, DAPK2, TRIM7, TSC22D1, FUT4, ZNF543, AGFG2, FOXD2-AS1, HEMK1, ERBB3, PRPS2, ID1, CCDC146, EPHB4, LOC440434, MOB3B, FER1L4, PHPT1, FDFT1, ESAM, NDRG2,
PRELID2, CRLS1, PMM1, MYO1D, KCNQ1OT1, FHIP1A, LOC113230, POLD1, GPX2, WFIKKN1, MYO19, TMEM143, NDUFA8, DLGAP1-AS2, NCKIPSD, PARP16, LURAP1L, SIRT5, KLF3, TRIB1, DNAH6, TLE1, BNIP3L, AHCYL2, RFX2,
PCSK4, INAFM1, CYSTM1, CPD, IFITM1, TMEM87B, CUX1, NOSTRIN, KLF4, TGIF1, CLDN12, WDR45B, PPM1N, EPN1, PARP4, FBXO25, DIAPH2, EBLN3P, STEAP2, MROH1, PPP1R26, CALCOCO1, GLYCTK, ZDHHC11B, MYBPC3,
PHETA1, ZNF749, RPL12, PAQR8, EFCAB14, SLC35E4, EPPK1, TRAPPC6A, TMEM238, PPP2R1A, GGNBP2, FA2H, ALPK1, MLLT6, DOCK6, FANCG, CBX7, LOC100131691, OPLAH, TLCD2, LOC100129534, TMCC1, FERMT1, GBA2, ZNF224,
REM2, EPB41L1, DTX2P1-UPK3BP1-PMS2P11, ZNF784, GPCPD1, TMEM45B, PLEKHG6, DNM1P35, PIGV, SLC35A3, SLCO4A1, IFNGR2, PLCB3, EEPD1, CLMN, MYORG, ZNF862, PFKL, HAS3, EXD3, ZNF761, ZNF706, PGK1, PNCK, UBAC1,
IFI27, SAMD12, CMPK1, TNK2, EHHADH, ATG9B, GPI, PLEKHH1, LOC730081, SNORD119, LRRCC1, CYP51A1-AS1, GSAP, MICALL2, PCP2, GALNT4, WWP1, POC1B-GALNT4, LTB4R, DAB2IP, ZBTB45, GOLGA2, PPFIBP2, SRC, KDM4C,
GOLGA1, CEMIP, ZNF548, RDH5, PPP1R3E, WDR90, PATL1, RN7SL2, FAM151A, FUT2BP, CCDC25, ALDH6A1, MIGA2, C19orf48P, RMI1, PAXIP1-DT, FUT1, NUDT2, LIME1, DHRS4L2, FBXO46, FCGBP, SDCBP2, MUC3B, TMEM144,
RASAL1, ZNF223, GPR107, ATF3, SLC9A3, P4HTM, ACACB, SELENOW, TREX1, IL17RB, CYTH2, TSEN54, MUC3A, EBP, PIWIL4, PIK3C2B, FAM47E, ITPR3, PHLDB3, NOTUM, MORN1, BRCC3, KLF6, MRRF, LINC00342,
ARAP1, THEM6, BTBD6, MFHAS1, CLCN2, MICOS10-NBL1, NUCB1, SH3BP2, LRP1, APOL4, PCK2, UBE2R2, ZSWIM9, FCGRT, AXIN2, BDH1, RAPGEFL1, GALM, INSR, PRXL2B, SLC16A5, SHROOM1, GUCD1, CDHR5, TJP3,
SIAE, CDHR2, ESYT2, FRAT2, KLHL9, NUP85, HAUS6, REEP6, LOC148709, FBXL8, AVL9, TPPP, NBL1, AKAP1, IQGAP2, NOS3, FAM135A, FOXH1, COL2A1, SULT2B1, HK2, GSDMB, DENND1A, DGAT1, SGCB,
PTGR2, EMILIN3, AKR7A3, GGH, LRRC56, LOC100507283, SLC44A1, ASL, TNKS, CISD3, KCNN4, SPIDR, BRCA1, ATP8B1, CLDND2, KLF2, REEP4, TMEM8B, DENND1C, TMEM64, TRIQK, GSTM4, MT-ND4L, FHIP1B, RFFL,
ARHGAP27, SURF6, B3GNT7, ZNF252P-AS1, COX19, RECQL5, TSC1, SLC2A8, CC2D1A, TSPAN3, LOC100287896, TNFRSF10A-DT, MUC1, DHRS1, SGK2, PROCA1, BICDL3P, PPARA, RAD51L3-RFFL, FGFRL1, TXN, TEP1, SLC67A2, ENC1, DEPP1,
SLC25A40, DOP1B, TMEM68, SLCO4A1-AS1, CCHCR1, ZNF823, ZC3H4, TSSK3, TMEM245, PRSS12, AKR7L, MYO18A, BHLHE40, COQ8A, PRODH, LRIG1, POFUT4, ITPKA, SCAI, ANO9, TNFRSF10B, FKTN, NCOA2, ZNF664-FAM101A, ARHGEF37,
PFKFB4, GSDMA, GRTP1, ZNF616, KLF11, TMEM54, ATP7B, MIR23AHG, OXR1, LOC100652894, ACYP1, LDLRAD1, CISH, CRACD, DTX4, IDH1, SMIM5, CARD14, PM20D2, PTBP3, ARID3C, PPP2R2A, KCNQ4, ITGA6, DEPTOR,
CDC6, KLHL26, LDHD, TEF, PCGF3, FAM162A, CSTB, TCF7L2, MT-CO2, PCNA-AS1, STPG3-AS1, LGALS4, ARL6IP6, SNORC, ZDHHC6, SWI5, SLC1A5, TST, DCST2, MXI1, FAM47E-STBD1, OCEL1, CALML4, MSMO1, HMGCR,
SIGMAR1, LETMD1, ACTR1B, DHRS11, EPB41L4B, TSPAN15, STK35, LOC100379224, RPL28, PDK3, SIAH1, TK1, SLC71A2, PIGO, VCPIP1, FAM120A, RASSF7, MGST2, AMT, MMP15, EFNA1, SUCLG2, LDAF1, LGALS9, SLC39A14,
NSD3, ERICH1, SNHG7, NAPRT, ADIRF-AS1, PLXNB1, SH3D19, HSF4, ZNF473, VSIG10, DQX1, AGFG1, STPG3, CFB, VAV2, GRB7, SLC16A1, ADCK5, ADIRF, SH3BGRL2, PPP1R37, RBAKDN, HINT3, SLC9A1, NELFB,
ACCS, C2orf72, TXNIP, SNORD88C, DUSP16, PCNA, ARFGEF3, PIK3C2A, GLCE, BLOC1S3, CTSV, NT5DC1, CERS6, SLC25A24, ZBTB7B, OTX1, ZBTB5, ANKZF1, SEPSECS, GINS1, RECQL4, BACE2, TMEM123, LRIG3, TPRN,
EPHA10, IARS1, ADAP1, APAF1, RIDA, TMEM198B, HR, PATJ, NRBP2, STBD1, TMEM97, MACROD1, AKAP19, ANKRA2, VPS37D, PTPA, ATP11B, TNFRSF1B, TNS4, ELP3, LOC100506634, XPO7, NUP214, PAK1, CIAO2B,
ARHGEF39, FAM229A, NOL4L, HMBOX1, PDLIM1, TLE6, NKPD1, AGAP11, MSLN, ERN2, LTB4R2, ARHGEF16, EML2, SGPP2, PEX11G, BAIAP2L2, OARD1, ZNF432, STX17, CFAP96, ZNF233, TSPO, RBM18, ETS2, STEAP1,
ALDH4A1, MELK, MAOA, RCAN3, KLF5, GPER1, SYNE2, KIF13B, CSTPP1, HIBADH, UNC13B, MED25, KAT14, CLCN5, MED14, LINC02210, SLC35D2, MUC12, FZD5, SIM2, INSIG2, CIMAP1B, HOMEZ, SH3BP1, FAT1,
NUDT8, PTGR1, CYP2D7, RGS3, GFUS, TECR, CDC42BPB, ATP9B, KNTC1, BRI3BP, SEC16A, SEMA3B, GTF3C5, MBD4, LOC100507520, PANK3, TP53I11, NCOA7, ZDHHC3, STK39, RAD51-AS1, ARHGEF10L, DGAT2, SERINC5, TAFAZZIN,
CHDH, ST7, ZNF552, ANO6, RHOB, FAM43A, PLEKHH3, PNKP, SLC10A5, RPL35, DICER1-AS1, DDC, NPC1L1, RHOA, CALCOCO2, ANAPC2, GASK1B, GSKIP, TMEM51-AS1, ZNF579, CHMP5, CIC, PLEKHM1P1, NIPSNAP2, CYP51A1,
CAMK2N2, C20orf96, IFI27L1, PLXNA3, CDC25B, LOC143666, RABGAP1, RANBP6, HID1, PLLP, COL17A1, LINC00673, TCAIM, PLPBP, RGP1, GPAT4, ENO2, HACL2, TLN2, SOCS3, SLC2A1, XPNPEP1, NR4A2, SLC39A5, GOSR1,
PIP4P1, NDUFB6, UBAP2, NEAT1, PCSK7, LOC100506860, ARRDC1, SLC43A1, LY75-CD302, SCRN2, CHURC1-FNTB, NMRK1, STN1, FRY, SMAGP, ARAP1-AS2, PRRG4, TNIK, GCOM1, IQSEC2, EMD, PAFAH1B3, STYK1, LOC100505666, LINC00933,
GGN, ARHGEF19, AXDND1, NGEF, MDK, PBK, POR, SLC39A4, PEX11A, NYNRIN, ZFPM1, PI4K2B, FAAH, LOC220729, IRF9, MTHFD1, PSAT1, EFNB1, GRIN1, JUND, HEXB, LINC00963, RAB14, FNTB, MAGIX,
MCM4, PTPRA, SMIM19, ZNF611, TNFRSF13C, H1-0, CYTH1, CYP2D6, KAZALD1, TOM1L1, PLBD1, PLGRKT, AKR1A1, AURKC, NSMF, ACBD4, EGR2, DCTN6, DCAF10, DSN1, IL17RE, MGAT4B, ACSS1, SLC67A1, SLC22A23,
L2HGDH, TLDC2, ATAD5, ZNF487, R3HDM2, CBFA2T2, ACSM3, DGKQ, CFAP69, PRR12, IGFBP2, DNAH12, ZNRF3, ZNF444, GRHPR, LOC728743, RABL6

Low expression (642):
PGGT1B PIGA HSPA4 PPP2CA PHAX SRP19 KIFAP3 MIR3661 ERCC8 SRFBP1 APC GTF2H2C C12orf43 INSRR WDR36 NANP MRPS30 C5orf15 GSEC RIOK2 TXNDC15 CHD1 RRAGB AKIRIN1 DDX46
SKP1 ZCCHC10 SNX2 CA5BP1 FER SAR1B HNRNPA1L2 RBM45 C5orf24 SMAD5 RPP30 XTBD1 LYSMD3 LOC730257 RNF130 RFX5 SLC25A44 ZKSCAN4 PJA2 FTH1P3 NOCT PLCD4 ADAMTS4 SEC24A FTO-IT1
SLC25A27 UBLCP1 SPRTN BBS10 PRRC1 PSME4 RAPGEF6 ZNF281 NBPF8 PPIP5K2 PHF23 CAMLG HSD17B12 CSNK1G3 TRIB3 LOC100652758 UBE2B DDHD1 PCBD2 IFTAP FCRLB LOC648987 ZC3HC1 ATG12 MED19
C1orf216 LOC100147773 CDKL3 MLYCD HINT1 DNAJC14 AFF4 C11orf16 DMXL1 PIP5K1A COMMD10 BACH2 TMED7-TICAM2 RIOX2 LOC90784 KIAA1586 YTHDC2 TMED7 DLX4 IPO13 MFSD1 GATAD2B LATS2 GYG1 PGM5P2
ZNF778 DUSP5 ODF2L SMAD5-AS1 VPS18 JMY MACROH2A1 NR1I3 ACADM C5orf22 UPK2 LSM10 RAB3IL1 KIF3A GNPDA2 LINC00471 SACS ITM2C PIPSL NSUN5 SMIM15 PLEKHF1 KPNA1 SPDL1 DCP2
HVCN1 RRP36 TMEM18 ZNF143 PRCC COMMD2 TXNRD3 DHX57 TIMM22 SLC25A46 TNFSF9 MRPS6 CCDC102A GIT2 WWC2 ZNF26 DEPDC1B RNF25 SLC4A7 ZKSCAN8P1 GLT8D2 LYRM7 UBE2G1 SCOC-AS1 EIF3IP1
RCN1 STARD3NL TOMM40L ST3GAL4 ABL2 SLF1 LOC643387 ZNF174 GLIPR2 TMCO1 PTGDR2 ZNRD2 SLC25A12 LOC100506023 CHST12 GPATCH4 PALS2 ERFE INTS6L UBE2F COPS9 LOC100507634 CDK11A GORAB THEM4
CEP120 TMEM138 SRRD ALKBH8 PRNP RAB11FIP2 FTX KBTBD7 GIN1 TCTN1 LINC00662 TAF13 TMEM266 SF3B4 RPL26L1 PSMD4 GPHN TESK2 NCDN RPS6KC1 L3MBTL3 EID3 ZSCAN16-AS1 HYCC2 STARD7-AS1
PIR AP3S1 KPNA4 TBCEL FAM204A TRIM72 KIAA1614 IWS1 ARRDC3-AS1 GLS NSMCE1 KIF23 GBA1 EIF2AK4 FERRY3 ZNF771 CENPA ANXA2R ZC3H7A CCAR1 PIR-FIGF ERCC3 MUL1 MTX3 GXYLT2
STAT4 SSR3 VDAC1 NOL10 NEK10 CDK17 EID1 ATOX1 LOC100289230 MDFIC KIF18A ZMAT3 SLC4A1AP METTL6 SLC36A1 MSTO1 DPH3 KLHL5 DNAAF4 KCTD21 ALG10B ZSWIM7 CYTOR ARSK DNAJB6
SDHAF3 KPNA2 CHST11 BGLAP UROD PJA1 SESN3 MIR22 FBXO30 LRIF1 RWDD1 MYL6B PAOX CERCAM HLA-DOB ANXA5 ISOC1 INAFM2 ADAMTS7 LOC100510710 YAF2 METTL1 NVL HMGN3-AS1 SSR2
TMEM232 LOC440028 TICAM2 C1orf56 GRIK1 ZNF271P POC5 TRIM44 TSPAN10 PIF1 PPM1K ERCC4 SLC46A1 PSMA4 RABEP1 FBXL17 KCTD21-AS1 ARTN KCNMB3 KNSTRN DERL2 NBPF11 MRPS11 OAZ2 AGK
GLTP CWC22 TASOR2 NKIRAS1 HSPA12A LOC642361 GJC2 CMYA5 AHCTF1 DMAP1 HSPBAP1 PPP2R2D RFESD DDX19A ESD EIF3J SPARCL1 NT5C3B ZMPSTE24 NDUFAF2 PRR11 EIF2B1 SNX19 SEC23IP POGK
EIF5B OGFRL1 HCFC2 PPP2R3A TNFSF4 BSX ORAI2 DENND10P1 NIN HMGN3 CHPF ANP32CP ACYP2 AAK1 RAD51C PNO1 DYNC1LI1 FIBP DCBLD2 POLR3B RMDN2 GBA1LP WDR26 EGF SNX17
DUBR TNPO1 NPLOC4 DTWD2 REEP5 TCEAL4 LNPEP IGDCC4 FBXO22 FBXO22-AS1 HIVEP3 FAXDC2 EPM2AIP1 NSMCE3 AP1M1 DENND2C ATE1OSP MAP7D1 CTR9 CENPE CHRNB1 SUMO3 UQCRQ OAZ3 PDZD7 SARM1
AIMP2 FUS NRF1 PI4KB MBLAC2 LOC100287290 C17orf100 TRAPPC1 RNF115 GPR75-ASB3 FLJ32255 KPNA3 ZBTB35 LOX USB1 HLTF RDX USP35 MYO5A SHC4 CPLANE1 GTSE1 CHIC1 PRMT6 BPGM
ARL2BP CLP1 TIPRL DDX20 CCDC86 SLC39A10 SENP3 HHEX MTERF4 MIP ZSWIM6 CIAPIN1 MSANTD4 PLCL2 CDC42SE1 MCOLN1 UROS GJD3 CDR2 TERF2 FBXO44 BTBD18 ANKRD54 H2AC13 GLIPR1
LOC100127974 FICD TSNAX-DISC1 ASB3 ANKRD50 PSMC4 SPATA9 NIFK-AS1 TBC1D9 VPS53 DEGS1 SRBD1 SLC36A4 ATP6V1A FEM1C COQ10A STOM PSMB6 RPP40 GLRX TMEM45A LOC100652897 PEX14 SKIC3 LINC00674
NANOS1 SEC14L1P1 MGA ATPSCKMT TXNDC9 LLPH ELOVL5 VASN TMC3 SYNJ1 MORF4L1 RNASEH1 GABARAPL1 GEMIN6 FBXO6 WHAMMP3 AP4E1 KDM4D LINC00847 ELL2 UFC1 LOC439994 ZNF32 KTI12 CCDC112
HYOU1 HYCC1 WASF1 DUSP14 TRAPPC3 COL4A3 ZNF75A MIR1915HG TPI1P2 PPIL1 SLC38A12 TIMM23 GABPB1 LINC01465 CDC42SE2 UBXN1 ATP5F1EP2 FAABTP FAM117A RRP15 RAN MXRA7 SLC25A18 C16orf46 CCDC62
ZRANB1 ZC2HC1A OLFM2 LOC399815 SPCS2P4 PDIA3P1 CREB3L2 RGS20 H2BC13 SNX24 UTP11 ZSCAN2 GPR153 HLA-L CD4 ARHGAP31 NUP155 SNAP47 USP34 SNX29 MRPS14 HOXA5 SLC9A7 IP6K1 NDE1
BBS5 SMARCD1 CIBAR1 C2orf42 WDPCP USP42 ANAPC7 LINC02693 UBASH3B SCNM1 LRFN1 TIGAR C10orf88 LOC100130093 USF1 ZNF544 CCNB1 NBPF15 CSGALNACT2 FAM114A2 RNF32-DT ELAC2 ST3GAL1 GTF2H2 ZNF74
UBE2E1 AURKAP1 FAM174A RBM4 RHOBTB3 TINCR TNFAIP8L2-SCNM1 MSTO2P DUSP12 NCKAP5L AASDHPPT UBL7 KDM8 NLRC4 FDX2 NOPCHAP1 WDR81 TIMM10 USE1 TBCE BLOC1S2 MACIR MIR4775 DYNLL1 BRD9
SHISA4 ZKSCAN5 DEMA1 LOC100335030 DHX36 ZBED8L NPIPB3 KLHL18 MRPL9 MINPP1 MRPL28 ATG4A DRAP1 SFPQ OBSCN SNX21 AEN LOC145694 LMNB1 QKI CRYBG3 GLRX3 ZNF286B UBE2E3 TSNAX
CATSPER3 CCT3 PGBD1 KIF14 BCL2A1 CYP2U1 GTF2H2C_2 PSTPIP2 SLC16A14 ATP6V0D1 GLB1L FRMD6 NBPF10 VPS33A AMD1 SLC61A1 FBXO41 ATP10D KRABD3 ZMYM1 H4C5 BRMS1 ILF2 KIF20A IFRD1
KCTD10 DGCR6 LOC100506713 OGFOD1 TTN GPS1 PPP1R14B LOC100505991 MRPL36 ANKDD1A PSMD14 WDR70 PAF1 LRTM3 TOP1P1 MORN2
